Organism: Homo sapiens
Source: Rat Genome Database disease ontology annotations
Evidence codes: EXP inferred from experiment; IDA direct assay; ISO sequence orthology

Genes annotated directly (22):
- ANG (angiogenin): EXP from CTD PMID:9464241
- ASS1 (argininosuccinate synthase 1): ISO PMID:15698416
- CEBPA (CCAAT enhancer binding protein alpha): ISO PMID:16172914
- DDIT3 (DNA damage inducible transcript 3): ISO PMID:8051100
- EPO (erythropoietin): ISO PMID:19840250
- HIF1A (hypoxia inducible factor 1 subunit alpha): ISO PMID:19840250
- IGFBP3 (insulin like growth factor binding protein 3): treatment, IDA PMID:10714634
- IL6 (interleukin 6): IDA PMID:7678052
- IL6R (interleukin 6 receptor): ISO PMID:2174054
- MC1R (melanocortin 1 receptor): ISO PMID:22183812
- MC2R (melanocortin 2 receptor): ISO PMID:22183812
- MC3R (melanocortin 3 receptor): ISO PMID:22183812
- MC4R (melanocortin 4 receptor): ISO PMID:22183812
- MC5R (melanocortin 5 receptor): ISO PMID:22183812
- MT1A (metallothionein 1A): ISO PMID:10535526
- MT2A (metallothionein 2A): ISO PMID:10535526
- NCOR1 (nuclear receptor corepressor 1): ISO PMID:20949361
- PPARD (peroxisome proliferator activated receptor delta): ISO PMID:17461989
- STAT5A (signal transducer and activator of transcription 5A): ISO PMID:7519723
- STAT5B (signal transducer and activator of transcription 5B): ISO PMID:17565389
- TF (transferrin): ISO PMID:17417667
- TFRC (transferrin receptor): ISO PMID:17417667

Disease: Acute-Phase Reaction
An early local inflammatory reaction to insult or injury that consists of fever, an increase in inflammatory humoral factors, and an increased synthesis by hepatocytes of a number of proteins or glycoproteins usually found in the plasma.
Identifier: DOID:9004713
Synonyms: Acute-Phase Response; Acute Phase State
Parent terms: is a Inflammation
